Organism: Mus musculus
Source: Alliance of Genome Resources disease annotations
Evidence codes: IEA electronic annotation

Associated genes (1):
- Pex3 (peroxisomal biogenesis factor 3): implicated via orthology, IEA based on PEX3 (Hsa), Pex3 (Dme)

Disease: peroxisome biogenesis disorder 10A
A Zellweger syndrome that has material basis in homozygous mutation in the PEX3 gene on chromosome 6q24.
Identifier: DOID:0080484
Synonyms: PBD10A; peroxisome biogenesis disorder 10A (Zellweger)
Parent terms: is a peroxisomal biogenesis disorder; is a Zellweger syndrome
